Organism: Homo sapiens
Source: Enrichr library Rummagene signatures
Set type: gene sets mined from supplementary tables of open-access papers
Resource: https://rummagene.com/

Labelled down (1296):
AACS, ABCA12, ABCA5, ABCC10, ABCD4, ABHD14B, ABHD8, ABLIM2, ABTB1, ACADL, ACADVL, ACAP3, ACAT2, ACO1, ACOT1, ACOT2, ACSF2, ACSL5, ACSS1, ACTG2, ACTN1, ACTR1A, ACTR1B, ADCY6, ADGRB2,
ADGRG1, ADH7, ADK, ADRM1, ADTRP, AFAP1L1, AGAP3, AGFG2, AHDC1, AK1, AKAP17A, AKAP17BP, AKAP8L, AKR1A1, AKR1C1, AKR1C2, AKR1C3, AKR1C4, AKR7A2, AKR7A3, AKR7L, ALAS1, ALDH16A1, ALDH3A1, ALDH3B2,
ALG1, ALG1L2, ALKBH3, ALKBH5, ALKBH7, ALPK3, ALS2CL, AMPD2, ANAPC11, ANAPC2, ANG, ANKK1, ANKRD13D, ANKRD52, ANKRD65, ANKRD9, ANKS3, ANKS6, ANKUB1, ANO8, ANPEP, ANXA8, ANXA8L1, AP1B1, AP1G2,
AP1S1, AP2A1, AP2M1, AP5S1, APEH, APEX1, APRT, AQP3, ARAP1, ARC, ARF5, ARFGAP1, ARFRP1, ARHGAP33, ARHGEF1, ARHGEF16, ARHGEF37, ARHGEF39, ARMC6, ARMCX4, ARRB1, ARRDC1, ARVCF, ASB13, ASB9,
ASIC1, ASL, ASPG, ASPM, ASPSCR1, ATAD3A, ATAD3B, ATAD3C, ATAD5, ATG16L2, ATG4B, ATG4D, ATP13A1, ATP13A2, ATP2A3, ATP5F1A, ATP5F1D, ATP5PO, ATP6AP1, ATP6V0E2, ATP6V1F, AURKA, AURKB, AVPI1, B2M,
B3GNT2, B3GNT9, B4GALT2, BAD, BAG1, BAP1, BBLN, BCAP31, BCAT1, BCKDK, BCL2L1, BCL7B, BDNF, BICDL1, BICDL2, BIRC5, BLM, BLTP2, BMF, BORCS8, BPI, BPIFB1, BPNT2, BRAT1, BTBD2,
BTG2, BUB1B, CA13, CA14, CACNG4, CALCOCO1, CALML5, CAMK2G, CAMSAP3, CAPG, CAPN1, CAPN10, CAPN15, CAPNS1, CARD19, CARS2, CAVIN2, CBX4, CBX7, CBX8, CC2D1B, CCDC106, CCDC107, CCDC124, CCDC150,
CCDC159, CCDC184, CCDC40, CCDC69, CCDC80, CCDC9B, CCM2, CCN1, CCN2, CCNB2, CCNE1, CCNH, CCT6B, CD14, CD164L2, CD177, CD320, CD6, CDAN1, CDC25A, CDC42BPG, CDCA3, CDIPT, CDK10, CDK9,
CENPO, CENPT, CEP250, CEP55, CES2, CES3, CFAP410, CFAP73, CGN, CHCHD6, CHMP2B, CHMP6, CHPF2, CHRNA9, CHST12, CHTF18, CIAO2B, CIP2A, CIT, CIZ1, CLCN6, CLCN7, CLDN1, CLDN22, CLDN3,
CLEC7A, CLIC3, CLIP4, CLPP, CLYBL, CNFN, CNGA3, CNIH2, CNTN5, CNTROB, COG8, COL9A2, COLGALT1, COMMD4, COMMD5, COMMD9, COMT, COMTD1, COPE, COPS6, CORO1B, COX14, CPTP, CREBZF, CRIP2,
CROCC, CRYBG2, CSNK1G2, CTBP1, CTNNBIP1, CTSD, CTSH, CTXN1, CUL7, CUL9, CX3CL1, CYB561A3, CYB5R1, CYB5R3, CYB5R4, CYBA, CYC1, CYP27A1, CYP2W1, CYP4F3, CYSRT1, D2HGDH, DAG1, DAGLA, DAPK3,
DBNDD1, DCPS, DCTN1, DCTN2, DCTN3, DCTPP1, DDB2, DDHD2, DDRGK1, DDX54, DEF8, DEGS2, DELE1, DENND3, DENND6B, DEPDC1B, DEPDC5, DEXI, DGCR2, DGCR6, DGCR6L, DGKQ, DGKZ, DHCR7, DHX30,
DIAPH3, DLG4, DLGAP5, DMBT1, DNAAF3, DNAAF5, DNAAF8, DNAJB12, DNAJC17, DNAJC4, DNASE1L1, DNASE1L3, DNASE2, DNM2, DOK4, DOLK, DPEP2, DPP7, DRC3, DUS1L, DUSP2, DUSP5, DVL1, DVL1P1, DYNC2I2,
DYNLT4, E2F1, E2F7, E4F1, EBP, ECM2, EDEM1, EDN2, EEF2, EFHC2, EGR2, EGR3, EHBP1L1, EIF4EBP1, EIF6, ELF3, ELMO3, ELOB, ELP6, EMB, EMC10, EML2, EML3, ENDOG, ENGASE,
ENO1, ENOX1, EOGT, EOLA1, EOLA2, EPN1, EPN3, EPS8L2, ERBB4, ERCC1, ERICH6, ERMAP, ERMN, ERRFI1, ESPL1, ESPN, ESRRA, ETNK2, ETS1, EVA1B, EVPL, EXO1, EXOC3, EXOSC4, FAAP100,
FADS1, FADS2, FAHD2A, FAHD2B, FAM107A, FAM117A, FAM193B, FAM216A, FAM221B, FAM89B, FANCI, FARSA, FASN, FASTK, FASTKD4, FBRSL1, FBXL15, FBXO2, FBXO4, FBXO44, FBXW5, FBXW9, FCGRT, FCHO1, FCSK,
FDPS, FEN1, FGFRL1, FHIP2B, FHOD1, FIBP, FIS1, FKBP8, FLYWCH1, FOLR1, FOXJ1, FOXO4, FOXRED1, FPGS, FPGT-TNNI3K, FRAT1, FRMD8, FRMD8P1, FUCA2, FUOM, FZD10, G6PC3, G6PD, GAA, GADD45GIP1,
GALM, GALNT12, GALNT18, GAPDH, GAS2L1, GAS6, GCHFR, GDPD2, GEM, GET3, GFER, GGA1, GGT6, GGT7, GHDC, GHRL, GINS4, GIPC1, GIPR, GIT1, GJB5, GK5, GLB1, GLYCTK, GMPPB,
GPAA1, GPER1, GPR162, GPRC5C, GPS1, GPX1, GPX2, GRK6, GRTP1, GSN, GSS, GTF3C1, GTF3C2, GTF3C5, GTPBP3, GTSE1, GUK1, GYS1, H1-0, H3-3A, H3-5, HACL2, HAGH, HAGHL, HCFC1R1,
HDAC11, HDAC3, HDGFL2, HECTD3, HELLS, HEXD, HGH1, HGS, HID1, HIF1A, HIF3A, HIP1R, HJURP, HK1, HLF, HMCN2, HMG20B, HMGA1, HOOK2, HRAS, HROB, HSPB1, HTRA2, HYAL2, IDH3B,
IDH3G, IDUA, IER2, IFT27, IGF2BP3, IGFBP2, IGFBP3, IGFBP7, IGSF10, IL17RC, IL17RE, IL1R2, IL22RA1, ILK, INAVA, INCENP, INPP5J, INPPL1, INTS1, INTS11, INTS5, IPO13, IQGAP3, IQSEC1, IRF2BPL,
IRS2, ISOC2, ITGA3, ITGAL, ITPRIP, JAKMIP3, JMJD8, JOSD2, JPH2, JRK, JUNB, KANK2, KANSL3, KAT2A, KAZN, KCNH3, KCNK5, KDM4B, KDM8, KIAA2013, KIF14, KIF18B, KIF1C, KIF20A, KIF22,
KIF23, KIFC3, KLC2, KLC4, KLHDC8A, KLHL17, KLHL21, KLHL22, KLK5, KNL1, L3HYPDH, LAGE3, LAMB2, LANCL2, LAPTM5, LARP6, LASP1, LBH, LCK, LIMK2, LIPC, LLGL2, LMAN2, LMF1, LMO2,
LMOD1, LPCAT3, LPIN3, LRCH4, LRP1, LRRC14, LRRC36, LRRC39, LRRC8E, LTK, LYNX1, LYNX1-SLURP2, LYPD2, LYPD3, LYPLA2, LZTR1, LZTS3, MAFG, MAGED1, MAGIX, MAL, MAN1B1, MAN2B1, MAN2C1, MAP2K2,
MAP2K6, MAP3K3, MAP3K8, MAP4K2, MAPK3, MAPK8IP3, MAPKBP1, MARCHF7, MARCHF9, MAST3, MBD3, MBD6, MCM2, MCM4, MCM5, MCOLN1, MCRS1, MDH2, ME1, MECR, MED16, MED24, MEGF8, METTL25, METTL25B,
METTL26, MFSD1, MFSD2A, MFSD2B, MGAT3, MIB2, MICALL2, MIF4GD, MIGA2, MINK1, MKI67, MLST8, MMS19, MOGS, MOSPD3, MPG, MPPED1, MROH1, MRPL14, MRPL28, MRPL34, MRPL37, MRPL41, MRPL55, MRPS26,
MRPS34, MSLN, MT-CO1, MT-CO3, MTA1, MTA3, MTFR2, MTG1, MTHFD1, MTNR1A, MUC1, MUS81, MVD, MVK, MXD4, MYH14, MYL6B, MYO15B, MYORG, MYOT, MZT2A, MZT2B, NAA38, NAA40, NAGLU,
NAT1, NAT2, NBEAL2, NCAPG2, NCAPH, NCF2, NCKAP5L, NCLN, NDRG4, NDUFA11, NDUFB10, NDUFB7, NDUFB8, NDUFS7, NDUFS8, NDUFV1, NECAB3, NEIL1, NEK8, NELFB, NEURL2, NHERF2, NHLRC4, NHP2, NHSL3,
NIBAN2, NIPSNAP2, NLRX1, NMB, NME3, NME4, NMU, NOL6, NOP53, NOXA1, NOXO1, NPAS1, NPBWR1, NPEPL1, NPM2, NPRL2, NR2E3, NR2F6, NR4A1, NRBP2, NRSN2, NSMCE2, NSMCE4A, NT5C, NT5DC2,
NTHL1, NUAK2, NUBP2, NUDT1, NUDT16L1, NUDT22, NUDT3, NUP93, NYAP1, OAZ1, OBSL1, OMP, OPLAH, OSBPL7, OSGIN1, OTUB1, OXA1L, OXGR1, OXTR, P2RX4, P4HTM, PABPC1, PABPC3, PACS2, PACSIN3,
PAFAH1B3, PANX2, PARD6A, PARP3, PARPBP, PBK, PBXIP1, PC, PCBD2, PCCB, PCDH1, PCED1B, PCIF1, PCSK1N, PCSK7, PDE4A, PDE6A, PDE7B, PDHB, PDIA5, PDK1, PDK2, PEMT, PER3, PEX10,
PEX14, PFKFB2, PGAM1, PGAM4, PGAP3, PGAP6, PGD, PGLS, PGP, PGPEP1, PGS1, PHB1, PHB2, PHETA1, PHEX, PHF7, PHOSPHO1, PICK1, PIDD1, PIF1, PIGL, PIGQ, PIGR, PIH1D1, PIK3IP1,
PIM1, PIMREG, PINK1, PIP5KL1, PIR, PKD1, PKM, PLA2G3, PLB1, PLCD1, PLD2, PLD3, PLEKHD1, PLEKHJ1, PLIN3, PLOD1, PLPP1, PLTP, PLXNB3, PLXND1, PMEL, PMF1, PMF1-BGLAP, PMM1, PMVK,
PNKD, PNKP, PNPLA2, PNPLA3, PNPLA6, POGLUT3, POLD1, POLE2, POLL, POLQ, POLR3H, POLRMT, POMGNT2, POMT1, POR, POU2AF3, POU6F1, PPP1CA, PPP1R12C, PPP1R16B, PPP1R26, PPP1R7, PPP6R1, PPP6R2, PRADC1,
PRDM15, PRDX2, PRKRIP1, PRR11, PRR12, PRR22, PRR36, PRR5L, PRRG2, PRRT3, PRSS36, PSCA, PSD, PSD4, PSKH1, PSMB5, PSMC3, PTDSS1, PTGES2, PTK7, PTOV1, PTPN23, PTPRQ, PTRHD1, PTTG1,
PTTG2, PTTG3P, PWWP3A, PYCARD, QARS1, QPCTL, QPRT, R3HDM4, RAB11B, RAB11FIP5, RAB1B, RAB1C, RAB26, RAB34, RABAC1, RABEP2, RABL6, RACK1, RAD51, RAD51D, RAET1E, RAET1G, RAET1L, RALGDS, RAMP1,
RANGRF, RASAL3, RASD1, RASSF1, RASSF4, RAVER1, RBM3, RBM4, RBM42, RDH12, REEP2, REEP4, REN, RETREG2, RETSAT, REX1BD, RFC3, RHBDD2, RHBDD3, RHOT2, RHOV, RHPN1, RILPL2, RIPK4, RND2,
RNF123, RNF126, RNF166, RNF167, RNF215, RNF220, RNF26, RNPEPL1, RPL13, RPL13A, RPL15, RPL22L1, RPL28, RPL3, RPL7A, RPLP1, RPLP2, RPS19BP1, RPS2, RPS6KB2, RPS6KL1, RPSA, RPSA2, RPUSD1, RRM1,
RRM2, RSAD1, RSPH9, RTKN2, S100A13, S100A4, S100A6, S100A7, S100A7A, S100A7P3, S1PR4, SAA1, SAA2, SACK1E, SAT1, SBF1, SCAMP2, SCAND1, SCAP, SCART1, SCGB3A1, SCN4B, SCNN1A, SCRN2, SDC4,
SDR39U1, SELENOO, SEMA4C, SEMA4G, SERF2, SERINC2, SERPINA3, SFTPD, SFXN3, SFXN5, SGF29, SGSM2, SH2B1, SH3BP5L, SH3GLB2, SHARPIN, SHISA8, SHKBP1, SHMT2, SIGIRR, SIPA1, SLA2, SLAMF7, SLC10A1, SLC12A9,
SLC16A11, SLC16A12, SLC16A13, SLC18B1, SLC20A2, SLC22A23, SLC23A1, SLC23A2, SLC25A10, SLC25A11, SLC25A12, SLC25A18, SLC25A25, SLC25A3, SLC25A45, SLC25A5, SLC27A1, SLC27A4, SLC27A5, SLC28A3, SLC29A2, SLC2A1, SLC33A2, SLC35B2, SLC35E3,
SLC36A4, SLC38A10, SLC39A13, SLC44A2, SLC47A1, SLC47A2, SLC4A11, SLC4A2, SLC50A1, SLC66A2, SLC6A12, SLC6A6, SLC6A9, SLC75A1, SLC7A4, SLC7A5, SMARCA1, SMTNL2, SMYD3, SNAI3, SND1, SNRPB, SNX33, SNX4, SOWAHA,
SPACA6, SPACDR, SPC24, SPDL1, SPG7, SPHK2, SPINT2, SPIRE2, SPPL2B, SPR, SPRYD3, SPSB3, SPTSSA, SREBF1, SRF, SSH3, SSNA1, ST6GALNAC4, STAR, STK11, STK11IP, STK16, STK25, STK36, STUB1,
SUFU, SULT1A1, SULT1A2, SULT1A3, SULT1A4, SUMF1, SUMO3, SUN2, SUSD2, SV2A, SYT5, SYTL1, TAB1, TAF1C, TAF6, TAF6L, TALDO1, TARBP1, TASP1, TBC1D10B, TBC1D16, TBC1D2B, TBC1D8, TBL3, TCEAL3,
TCEAL5, TCERG1, TCF25, TCF3, TCHH, TCN2, TCTA, TECPR1, TECR, TEDC2, TELO2, TENT5B, TEPSIN, TEX264, TFEB, TFPI2, TFRC, THAP11, THAP4, THEM6, THOP1, THRA, TIMM13, TKFC, TKT,
TLE5, TMC6, TMCC2, TMCO4, TMCO6, TMED1, TMED3, TMEM109, TMEM115, TMEM120A, TMEM125, TMEM129, TMEM134, TMEM143, TMEM147, TMEM150A, TMEM160, TMEM161A, TMEM175, TMEM177, TMEM179B, TMEM18, TMEM190, TMEM198, TMEM200A,
TMEM205, TMEM214, TMEM222, TMEM250, TMEM259, TMEM268, TMEM270, TMEM40, TMEM86A, TMEM9, TNFAIP2, TNFRSF18, TNNC1, TNNI3K, TNNT3, TNPO2, TOB1, TOGARAM2, TOM1, TOMM20, TOMM20L, TOP2A, TOP3B, TOR2A, TOR4A,
TPD52L1, TPRA1, TRAF4, TRAF7, TRAP1, TRIB2, TRIM29, TRIM3, TRIOBP, TRMT11, TRMT2A, TROAP, TRPM3, TRPV4, TSC2, TSC22D3, TSLIG3C, TSNAX, TSPO, TSR3, TST, TTC39A, TTYH3, TUBAL3, TUBGCP2,
TUBGCP6, TUFM, TUFT1, TXNRD1, TXNRD2, TXNRD3, UBTD1, UBXN6, UCKL1, UCN2, UGT1A1, UHRF1, ULBP1, ULBP2, ULBP3, ULK1, UNC45A, UQCC3, UQCRC1, UROD, USF2, UVSSA, VAMP8, VASP, VAT1,
VEGFB, VILL, VIM, VMA22, VMO1, VOPP1, VPS16, VPS18, VPS4B, VPS51, VSIG2, VSTM2L, VSTM5, VWA1, VWCE, VWF, WDR13, WDR45, WDR62, WDR77, WDR83, WFDC2, WIPI1, WIPI2, WNT9A,
WSB1, XAB2, YIF1A, YIF1B, YIPF2, YIPF3, YPEL3, ZBTB16, ZBTB42, ZBTB45, ZC3H12A, ZC4H2, ZDHHC12, ZDHHC19, ZDHHC8, ZER1, ZFAND2B, ZFP36L2, ZFTRAF1, ZFYVE19, ZFYVE28, ZHX3, ZMYM3, ZNF205, ZNF219,
ZNF335, ZNF358, ZNF428, ZNF444, ZNF513, ZNF598, ZNF629, ZNF692, ZNF703, ZNF76, ZNF768, ZNF784, ZNF787, ZNF821, ZNHIT2, ZNRD2, ZNRF1, ZSCAN4, ZWINT, ZXDC, ZZEF1

Gene set: PMC8765667-pbio.3001065.s013.xlsx-Metascape Annotation Down-original Id
Study: PMC8765667
